Organism: Homo sapiens
Source: Human Reference Atlas ASCT+B tables
Organ: large intestine
References: PMID:32814826 PMCID:PMC7438495; https://doi.org/10.1038/s42003-020-01181-z

Gene markers (2):
MUC2, keratin 20

Protein markers (2):
keratin 20, MUC2

Cell type: goblet, large intestine
Located in: epithelium
